Organism: Canis lupus familiaris
Source: Gene Ontology annotations
Aspect: molecular function
Evidence codes: IBA biological aspect of ancestor; IEA electronic annotation

Genes annotated directly (3):
- NAPB: enables, IBA; IEA
- NAPA: enables, IBA; IEA
- NAPG: enables, IBA; IEA

GO term: soluble NSF attachment protein activity
Binding to both N-ethylmaleimide-sensitive fusion protein (NSF) and a cis-SNARE complex (i.e. a SNARE complex in which all proteins are associated with the same membrane) and increasing the ATPase activity of NSF, thereby allowing ATP hydrolysis by NSF to disassemble the cis-SNARE complex.
Identifier: GO:0005483
Synonyms: SNAP
Parent terms: is a protein-macromolecule adaptor activity
